GO term: stress fiber
Species: Homo sapiens
Database: Gene Ontology annotations
Description: A contractile actin filament bundle that consists of short actin filaments with alternating polarity, cross-linked by alpha-actinin and possibly other actin bundling proteins, and with myosin present in a periodic distribution along the fiber.
Identifier: GO:0001725
Synonyms: stress fibre
Parent terms: is a actomyosin; is a contractile actin filament bundle
Aspect: cellular component
Evidence codes: IBA biological aspect of ancestor; IDA direct assay; IEA electronic annotation; IMP mutant phenotype; ISS sequence or structural similarity

Genes annotated directly (50):
- ABLIM1 (actin binding LIM protein 1): is active in, IBA | located in, IDA PMID:22684256; IEA
- ABLIM3 (actin binding LIM protein family member 3): is active in, IBA | located in, IDA PMID:22684256; IEA
- ACTA1 (actin alpha 1, skeletal muscle): is active in, IBA | located in, IDA PMID:15198992
- ACTN1 (actinin alpha 1): colocalizes with, IEA | is active in, IBA | located in, IDA (part of fibroblast) PMID:11223950
- AMOT (angiomotin): located in, IDA PMID:16043488
- BLOC1S6 (biogenesis of lysosomal organelles complex 1 subunit 6): is active in, IBA; IEA
- CNN2 (calponin 2): located in, IDA PMID:16236705
- CORO1B (coronin 1B): located in, IDA PMID:16027158; IDA (part of vascular associated smooth muscle cell) PMID:22619279; IEA
- DAAM1 (dishevelled associated activator of morphogenesis 1): is active in, IBA | located in, IDA (part of podocyte) PMID:20534871; IEA
- FAM107A (family with sequence similarity 107 member A): is active in, IBA | located in, IDA PMID:20543869; IEA
- FBLIM1 (filamin binding LIM protein 1): is active in, IBA | located in, IDA PMID:18829455; IEA
- FHL3 (four and a half LIM domains 3): is active in, IBA | located in, IEA
- FHOD1 (formin homology 2 domain containing 1): colocalizes with, IDA PMID:15095401
- FSCN1 (fascin actin-bundling protein 1): located in, IDA PMID:3525578; IEA
- GAS2L1 (growth arrest specific 2 like 1): colocalizes with, IDA PMID:12584248; IBA | located in, IEA
- GAS2L2 (growth arrest specific 2 like 2): colocalizes with, IDA PMID:12584248; IBA | located in, IEA
- LCP1 (lymphocyte cytosolic protein 1): colocalizes with, IMP PMID:16636079
- LIMA1 (LIM domain and actin binding 1): located in, IDA PMID:10618726; IEA
- LIMCH1 (LIM and calponin homology domains 1): is active in, IBA | located in, IDA PMID:28228547; IEA | part of, IDA PMID:28228547
- LUZP1 (leucine zipper protein 1): located in, IDA PMID:30990684; IDA PMID:32553112; IDA PMID:38832964; IEA
- MICALL2 (MICAL like 2): colocalizes with, ISS; IEA
- MYH10 (myosin heavy chain 10): located in, IDA PMID:15774463; IDA PMID:7699007; IEA
- MYH9 (myosin heavy chain 9): located in, IDA PMID:14508515; IDA PMID:14706930; IDA PMID:15774463; IDA PMID:16403913; 2 more
- MYL12B (myosin light chain 12B): is active in, IBA | located in, IEA
- MYL9 (myosin light chain 9): is active in, IDA PMID:39106863; IBA | located in, IEA
- MYLK (myosin light chain kinase): is active in, IBA | located in, IDA PMID:15020676; IEA
- NEBL (nebulette): located in, IDA PMID:10470015
- PALLD (palladin, cytoskeletal associated protein): located in, IDA PMID:11598191; IEA
- PDLIM1 (PDZ and LIM domain 1): is active in, IBA | located in, IDA PMID:11110697; IEA
- PDLIM4 (PDZ and LIM domain 4): is active in, IBA | located in, IDA PMID:21636573
- PDLIM7 (PDZ and LIM domain 7): is active in, IBA | located in, IEA
- PGM5 (phosphoglucomutase 5): located in, IDA PMID:8175905
- PTK2 (protein tyrosine kinase 2): located in, IDA PMID:24036928
- PXN (paxillin): located in, IDA (part of mammary gland epithelial cell) PMID:24036928
- SEPTIN11 (septin 11): located in, IDA PMID:15485874
- SEPTIN12 (septin 12): located in, ISS
- SEPTIN7 (septin 7): located in, IDA PMID:15485874
- SEPTIN9 (septin 9): located in, IDA PMID:15485874
- SHROOM4 (shroom family member 4): colocalizes with, ISS | located in, IEA
- SIPA1L3 (signal induced proliferation associated 1 like 3): located in, IDA PMID:26231217
- SORBS1 (sorbin and SH3 domain containing 1): located in, ISS
- SYNPO2 (synaptopodin 2): is active in, IBA | located in, IDA PMID:20554076; IDA PMID:23434281
- TEK (TEK receptor tyrosine kinase): colocalizes with, IDA PMID:18425119
- TLNRD1 (talin rod domain containing 1): colocalizes with, ISS; IEA
- TPM1 (tropomyosin 1): located in, IDA PMID:12686598
- TPM3 (tropomyosin 3): located in, IDA PMID:16236705
- TPM4 (tropomyosin 4): located in, IDA PMID:16236705
- XIRP1 (xin actin binding repeat containing 1): colocalizes with, IMP PMID:15454575; IBA
- XIRP2 (xin actin binding repeat containing 2): colocalizes with, IMP PMID:15454575; IBA
- ZYX (zyxin): is active in, IBA | located in, IDA PMID:18297730; IDA (part of mammary gland epithelial cell) PMID:24036928

Genes annotated directly: located in, IEA (27):
- EVL (Enah/Vasp-like)
- DST (dystonin)
- FLNB (filamin B)
- MYH6 (myosin heavy chain 6)
- SPEF1 (sperm flagellar and cilia associated 1)
- ACTN4 (actinin alpha 4)
- DCTN4 (dynactin subunit 4)
- CALD1 (caldesmon 1)
- PPP1R12C (protein phosphatase 1 regulatory subunit 12C)
- CTTNBP2NL (CTTNBP2 N-terminal like)
- MST1R (macrophage stimulating 1 receptor)
- AFAP1L1 (actin filament associated protein 1 like 1)
- DIXDC1 (DIX domain containing 1)
- AFAP1 (actin filament associated protein 1)
- RAI14 (retinoic acid induced 14)
- MYH14 (myosin heavy chain 14)
- BAG3 (BAG cochaperone 3)
- GAS2 (growth arrest specific 2)
- SH2B2 (SH2B adaptor protein 2)
- PPP1R12A (protein phosphatase 1 regulatory subunit 12A)
- MYH7 (myosin heavy chain 7)
- FERMT2 (FERM domain containing kindlin 2)
- CYBA (cytochrome b-245 alpha chain)
- PPP1R12B (protein phosphatase 1 regulatory subunit 12B)
- ASB2 (ankyrin repeat and SOCS box containing 2)
- ACTA2 (actin alpha 2, smooth muscle)
- VANGL2 (VANGL planar cell polarity protein 2)

Genes annotated directly: is active in, IBA (8):
LDB3, LPP, PDLIM2, PDLIM3, PDLIM5, PRICKLE4, SYNPO, TRIP6

Shown not to apply (1):
- MYO1C (myosin IC): located in, IDA PMID:9858156
